sodium-dependent multivitamin transmembrane transporter activity
Macaca mulatta, Gene Ontology annotations

Enables the transfer of a solute or solutes from one side of a membrane to the other according to the reaction: multivitamin(out) + Na+(out) = multivitamin(in) + Na+(in). Multivitamins include pantothenate, biotin and lipoate.

Identifier: GO:0008523
Parent terms: is a solute:sodium symporter activity; is a vitamin transmembrane transporter activity
Aspect: molecular function
Evidence codes: IBA biological aspect of ancestor; IEA electronic annotation

Genes annotated directly (1):
- SLC5A6 (solute carrier family 5 member 6): enables, IBA; IEA
